Organism: Dictyostelium discoideum
Source: Gene Ontology annotations
Aspect: biological process
Evidence codes: IBA biological aspect of ancestor

Genes annotated directly: involved in, IBA (5):
rpc1, rpb5, rpb10, rpc4, rpb6

GO term: tRNA transcription by RNA polymerase III
The synthesis of transfer RNA (tRNA) from a DNA template by RNA polymerase III (Pol III), originating at a Pol III promoter.
Identifier: GO:0042797
Synonyms: tRNA transcription from Pol III promoter; tRNA transcription from RNA polymerase III promoter
Parent terms: is a transcription by RNA polymerase III; is a tRNA transcription
